# Duodenal Neoplasms

Organism: Homo sapiens
Source: Harmonizome dataset HuGE Navigator Gene-Phenotype Associations
Set type: phenotype
Association: gene-phenotype associations by automated GWAS curation
Measurement: genetic association by text-mining

Genes (22):
APC, BRAF, CTNNB1, GNAS, GSTA1, GSTM1, GSTP1, GSTT1, KRAS, MLH1, MSH2, MSH6, PMS2, PTGS2, UGT1A1, UGT1A10, UGT1A3, UGT1A4, UGT1A6, UGT2B15, UGT2B4, UGT2B7
